Disease: spinocerebellar ataxia 45
Species: Homo sapiens
Database: Rat Genome Database disease ontology annotations
Description: An autosomal dominant cerebellar ataxia that has material basis in heterozygous mutation in the FAT2 gene on chromosome 5q33.
Identifier: DOID:0080287
Synonyms: FAT2-RELATED CONDITION; SCA45; spinocerebellar ataxia type 45
Parent terms: is a autosomal dominant cerebellar ataxia
Evidence codes: IAGP association of genotype and phenotype

Genes annotated directly (2):
- CDH1 (cadherin 1): IAGP from ClinVar PMID:25741868
- FAT2 (FAT atypical cadherin 2): IAGP from ClinVar; IAGP from OMIM; IAGP from ClinVar PMID:25741868; 1 more
